Set: porphyria
Species: Homo sapiens
Database: Enrichr library OMIM Expanded
Set type: genes associated with a disease
Resource: http://www.omim.org/downloads

Genes (83):
ADCY1 ADCY2 ADCY5 ADORA2A ADRB2 AHR AIP AKAP13 APC ARHGEF4 ARNT AXIN2 BUB1 CAV1 CAV3 CCND1 CDK1 CDX2 CEBPA CGA CREB1 CREBBP CRHR1 CSNK2A1 CSNK2A2
CTBP1 CTNNB1 CXCR2 DRD1 DRD2 EGFR EP300 FOS FUS GIPC1 GNAI2 GNAQ GNAS GTF2B HDAC2 HFE HMBS HMGA2 HNF1A HNF1B HNF4A HSP90AA1 IGF1R IQGAP1 JAK1
JAK2 KPNA2 LHB LHCGR MEN1 NCOR2 NFKB1 NHERF1 NR2F1 OPRD1 PIK3R1 PLAG1 POU2F1 PPARA PPOX PPP2CA PRKACA PTGIR PTK2 PTPN13 PTPRK PTPRU RELA RGS18 SMAD1
STAT3 TFAP2A THRA TSHB TSHR UROD UROS VIPR1
